CCDC77 (Homo sapiens): relations recorded in curated interaction databases

CCDC77 interacts with AGBL4 (BioGRID) [PMID 36674791]; AMOT (BioGRID) [PMID 34079125]; ATG16L1 (BioGRID) [PMID 37689310]; BORCS6 (BioGRID) [PMID 33961781]; CCDC13 (IntAct) [PMID 24816561]; CCDC136 (IntAct/BioGRID) [PMID 28514442, 33961781]; CCDC14 (IntAct/BioGRID) [PMID 26496610, 34079125]; CCP110 (IntAct) [PMID 35709258]; CDC14A (IntAct/BioGRID) [PMID 27880917]; CEP120 (IntAct/BioGRID) [PMID 26638075]; CEP128 (IntAct/BioGRID) [PMID 26638075]; CEP135 (IntAct/BioGRID) [PMID 26496610, 26638075, 34079125]; CEP170 (IntAct/BioGRID) [PMID 26638075]; CEP290 (IntAct/BioGRID) [PMID 26638075]; CEP43 (IntAct/BioGRID) [PMID 26496610]; CEP63 (IntAct/BioGRID) [PMID 26638075, 35709258]; CEP89 (IntAct/BioGRID) [PMID 26638075]; CPEB4 (BioGRID) [PMID 29395067]; DDX46 (IntAct/BioGRID) [PMID 30021884]; DYNLL1 (IntAct/BioGRID) [PMID 26496610]; E2F4 (BIND) [PMID 11799066]; EMD (BioGRID) [PMID 34079125]; FAM184A (BioGRID) [PMID 33957083]; FBXO38 (BioGRID) [PMID 30804394]; FMR1 (IntAct) [PMID 31413325].
CCDC77 interacts with HDLBP (BioGRID) [PMID 36244648]; HSPA12B (BioGRID) [PMID 33957083]; IKZF5 (IntAct/BioGRID) [PMID 28514442, 33961781]; KIAA0753 (IntAct/BioGRID) [PMID 26638075]; KIF7 (IntAct/BioGRID) [PMID 26496610]; KRT18 (BioGRID) [PMID 34079125]; KRT19 (BioGRID) [PMID 34079125]; KRT8 (BioGRID) [PMID 34079125]; LATS1 (BioGRID) [PMID 34079125]; LATS2 (BioGRID) [PMID 24255178]; LTBR (IntAct/BioGRID) [PMID 26186194, 28514442, 33961781]; LURAP1 (BioGRID) [PMID 33961781]; MAPRE1 (IntAct/BioGRID) [PMID 26496610]; MCPH1 (BioGRID) [PMID 29150431]; MED4 (IntAct/BioGRID) [PMID 25281560]; MIB1 (BioGRID) [PMID 31462741]; MTCL2 (BioGRID) [PMID 33961781]; NDC80 (BioGRID) [PMID 34079125]; NEDD1 (IntAct/BioGRID) [PMID 26496610]; NIN (BioGRID) [PMID 28718761]; NINL (IntAct/BioGRID) [PMID 26638075, 28718761]; ODF2 (IntAct/BioGRID) [PMID 26638075]; OFD1 (IntAct/BioGRID) [PMID 26496610]; OGT (BioGRID) [PMID 32994395]; PCM1 (IntAct/BioGRID) [PMID 26638075, 34079125].
CCDC77 interacts with PPP2R3C (IntAct/BioGRID) [PMID 26496610]; PRDM5 (IntAct/BioGRID) [PMID 28514442, 33961781]; PRKAR2B (IntAct/BioGRID) [PMID 26496610]; PRNP (BioGRID) [PMID 36543142]; PTBP3 (IntAct) [PMID 22575643]; RAF1 (BioGRID) [PMID 36244648]; RET (BioGRID) [PMID 26638075, 34079125]; RMDN3 (BioGRID) [PMID 32877691]; RNF43 (BioGRID) [PMID 34702444]; SASS6 (BioGRID) [PMID 34079125]; SLX4 (BioGRID) [PMID 37071664]; SPICE1 (IntAct/BioGRID) [PMID 26638075]; SQSTM1 (BioGRID) [PMID 30581152]; SYT12 (IntAct/BioGRID) [PMID 28514442, 33961781]; TANK (IntAct/BioGRID) [PMID 30561431]; TDRD3 (BioGRID) [PMID 29395067]; TPTE2 (IntAct/BioGRID) [PMID 27880917]; TRIM11 (BioGRID) [PMID 34767673].